Set: research
Species: Homo sapiens
Database: Harmonizome dataset GeneRIF Biological Term Annotations
Set type: biological term
Association: gene-biological term associations from literature-supported statements describing functions of genes
Measurement: association by literature curation

Genes (220):
JUN, MTOR, LCAT, STS, IGF2, BEST2, CTNNBIP1, HLA-G, LEP, GNRH1, STUB1, PDE4D, DRD2, PHF5A, IL6ST, PLAGL1, FZD8, PECAM1, VEGFA, CAV1, PPARG, ESR2, CMKLR1, ABI1, IL10,
GDF3, IPMK, BDNF, SCARB1, TOP2A, IL21, STK11, COL11A1, SRSF1, APOB, SLC45A2, TNFRSF10B, ACE2, CLOCK, ZIC2, WARS1, LRRK2, RCVRN, UNC93A, IGFBP1, GSTM1, GSK3B, CUL3, SYNGR1, CASP3,
GNLY, ACE, CYP3A5, FGF1, IGF1R, IKBKG, BAG1, CDKL5, RLN1, FTO, TLR4, HOXB13, MTA2, KRAS, PTGS2, MIRLET7A1, TNFSF12, FOXP3, PAFAH1B1, NOTCH4, DICER1, FGFR2, RUNX3, CYP2B6, MAPT,
FOXP2, COL1A1, NR1H3, TMPRSS2, PTHLH, KLC1, GSTP1, GSS, IL18, FSCN1, ADAMTS13, FSHR, TPT1, APOE, AGTR1, NF2, IGF1, DAZL, TCN2, PTPN22, HFE, CRP, SORCS1, EGFR, KCNH2,
NFE2L2, AIP, BPIFA1, ERBB2, TMEM43, CFTR, MECP2, MIR34A, GRIN2B, ALDH2, PLA2R1, NPM1, MME, AR, STAT3, MIR140, PARP1, RLN3, TNNT2, RTN4R, GNA11, PTPRC, PIK3CD, LGALS8, AMH,
TRPC6, EP300, LIN28A, CXCL12, IL21R, RARRES2, CHRM2, ABCA1, RGS4, SIRT1, MIR423, FMR1, FCGR1A, COMT, CFLAR, APOA1, FCGR1BP, APC, TP53, ATP13A2, NDRG2, ADORA1, HPSE, GJA1, BEST1,
BRCA2, NR4A1, CYP17A1, GDNF, PROM1, ABCG2, HIF1A, ALK, CCK, CREBBP, PER3, MPL, POU5F1, TUT4, SLC5A5, KLF4, SLC4A1, EPAS1, P2RX7, CD209, NR5A1, MITF, BGLAP, CYP3A4, HEPACAM,
PGF, ERG, TYMP, TGFB1, RUNX2, CLN3, ATG5, PEBP1, CDH11, NAGLU, ETV6, ABCC5, VASP, CDH5, CPB2, MIR27B, ERCC2, GSTT1, ITGB1, MIR155, GJB2, CAV3, VASH2, DHRSX, INPPL1,
SATB2, CA6, FMO3, PON1, SLC6A4, NDRG3, AURKC, NDRG4, UBB, MCHR2, RETN, CXCR4, APP, ATM, NR1H4, CHEK2, TLR2, GRIN3A, TPH2, SPP1
